Organism: Homo sapiens
Source: Probes & Drugs

Targets (6):
- PTPN11 (protein tyrosine phosphatase non-receptor type 11): biochemical pActivity 6.55
- CYP2D6 (cytochrome P450 family 2 subfamily D member 6 (gene/pseudogene)): biochemical pActivity 5.95
- CYP1A2 (cytochrome P450 family 1 subfamily A member 2): biochemical pActivity 4.6
- CYP2C9 (cytochrome P450 family 2 subfamily C member 9): biochemical pActivity 4.85
- CYP3A4 (cytochrome P450 family 3 subfamily A member 4): biochemical pActivity 5.0
- CYP2C19 (cytochrome P450 family 2 subfamily C member 19): biochemical pActivity 5.05

Compound: WAY-298835
